Gene list: scf
Species: Homo sapiens
Database: Harmonizome dataset GeneRIF Biological Term Annotations
Set type: biological term
Association: gene-biological term associations from literature-supported statements describing functions of genes
Measurement: association by literature curation

Genes (70):
- RPS6KB1 (ribosomal protein S6 kinase B1)
- FBXO31 (F-box protein 31)
- CREB1 (cAMP responsive element binding protein 1)
- HIF1A (hypoxia inducible factor 1 subunit alpha)
- EPO (erythropoietin)
- VEGFA (vascular endothelial growth factor A)
- FLT3LG (fms related receptor tyrosine kinase 3 ligand)
- RIN3 (Ras and Rab interactor 3)
- KITLG (KIT ligand)
- RBX1 (ring-box 1)
- POU5F1 (POU class 5 homeobox 1)
- ICAM1 (intercellular adhesion molecule 1)
- FBXO22 (F-box protein 22)
- HGF (hepatocyte growth factor)
- CDC34 (cell division cycle 34, ubiquitin conjugating enzyme)
- SKP2 (S-phase kinase associated protein 2)
- RAB27B (RAB27B, member RAS oncogene family)
- BDNF (brain derived neurotrophic factor)
- NLK (nemo like kinase)
- UBE3A (ubiquitin protein ligase E3A)
- BCL2 (BCL2 apoptosis regulator)
- CSF2 (colony stimulating factor 2)
- BTRC (beta-transducin repeat containing E3 ubiquitin protein ligase)
- CLEC11A (C-type lectin domain containing 11A)
- IL15 (interleukin 15)
- MYB (MYB proto-oncogene, transcription factor)
- BIRC2 (baculoviral IAP repeat containing 2)
- KIT (KIT proto-oncogene, receptor tyrosine kinase)
- RCAN1 (regulator of calcineurin 1)
- FOXO3 (forkhead box O3)
- RPS6KA5 (ribosomal protein S6 kinase A5)
- JAG1 (jagged canonical Notch ligand 1)
- FBXO42 (F-box protein 42)
- CCNE1 (cyclin E1)
- NEDD8 (NEDD8 ubiquitin like modifier)
- PTTG1 (PTTG1 regulator of sister chromatid separation, securin)
- RELA (RELA proto-oncogene, NF-kB subunit)
- CDK6 (cyclin dependent kinase 6)
- MDM2 (MDM2 proto-oncogene)
- THPO (thrombopoietin)
- CUL1 (cullin 1)
- FBXO7 (F-box protein 7)
- SNAI2 (snail family transcriptional repressor 2)
- DLGAP5 (DLG associated protein 5)
- NANOG (Nanog homeobox)
- SENP8 (SUMO peptidase family member, NEDD8 specific)
- STAT5A (signal transducer and activator of transcription 5A)
- HNRNPU (heterogeneous nuclear ribonucleoprotein U)
- SMAD4 (SMAD family member 4)
- FLT3 (fms related receptor tyrosine kinase 3)
- IL9 (interleukin 9)
- FBXW7 (F-box and WD repeat domain containing 7)
- PIK3C3 (phosphatidylinositol 3-kinase catalytic subunit type 3)
- CDKN1A (cyclin dependent kinase inhibitor 1A)
- F2RL1 (F2R like trypsin receptor 1)
- IL5 (interleukin 5)
- TP53 (tumor protein p53)
- RETN (resistin)
- IL3 (interleukin 3)
- AKT1 (AKT serine/threonine kinase 1)
- CXCL12 (C-X-C motif chemokine ligand 12)
- BMI1 (BMI1 proto-oncogene, polycomb ring finger)
- IL4 (interleukin 4)
- SKP1 (S-phase kinase associated protein 1)
- IL11 (interleukin 11)
- CDKN1B (cyclin dependent kinase inhibitor 1B)
- MIF (macrophage migration inhibitory factor)
- IL6 (interleukin 6)
- LIF (LIF interleukin 6 family cytokine)
- CAND1 (cullin associated and neddylation dissociated 1)
